FadR/IclR iModulon
Escherichia coli K-12 MG1655, iModulonDB, dataset precise278

Regulator: FadR or IclR
Function: Fatty acid degradation
Category: Miscellaneous Metabolism
Overlap with the known regulon: precision 77%, recall 40%
Method: independent component analysis of an RNA expression compendium
Expression variance explained: 0.05%

Member genes:
- fadE (b0221): acyl-CoA dehydrogenase [Lipid transport and metabolism]
- fadM (b0443): thioesterase III [Function unknown]
- borD (b0557): DLP12 prophage; prophage lipoprotein BorD [Function unknown]
- fabA (b0954): beta-hydroxyacyl-acyl carrier protein dehydratase/isomerase [Lipid transport and metabolism]
- fadR (b1187): DNA-binding transcriptional dual regulator FadR [Transcription]
- fliQ (b1949): flagellar biosynthesis protein FliQ [Cell motility]
- fadJ (b2341): 3-hydroxyacyl-CoA dehydrogenase FadJ [Lipid transport and metabolism]
- fadI (b2342): 3-ketoacyl-CoA thiolase FadI [Lipid transport and metabolism]
- fadH (b3081): 2,4-dienoyl-CoA reductase [Energy production and conversion]
- fadA (b3845): 3-ketoacyl-CoA thiolase [Lipid transport and metabolism]
- fadB (b3846): dodecenoyl-CoA delta-isomerase, enoyl-CoA hydratase, 3-hydroxybutyryl-CoA epimerase, 3-hydroxyacyl-CoA dehydrogenase [Lipid transport and metabolism]
- fabR (b3963): DNA-binding transcriptional repressor FabR [Transcription]
- aceA (b4015): isocitrate lyase [Energy production and conversion]
